# regulation of superoxide anion generation

Organism: Macaca mulatta
Source: Gene Ontology annotations
Aspect: biological process
Evidence codes: IEA electronic annotation

Any process that modulates the frequency, rate or extent of enzymatic generation of superoxide by a cell.

Genes annotated directly (1):
- SYK (spleen associated tyrosine kinase): involved in, IEA

Further genes annotated to more specific terms (9):
SOD1, PON3, ITGB2, ITGAM, TGFB1, CLEC7A, PRKCD, F2RL1, CRP

Identifier: GO:0032928
Synonyms: regulation of superoxide release
Parent terms: is a regulation of superoxide metabolic process
Regulates: regulates superoxide anion generation
Child terms with annotated genes: negative regulation of superoxide anion generation (1); positive regulation of superoxide anion generation (9)
